GO term: astral microtubule nucleation
Species: Rattus norvegicus
Database: Gene Ontology annotations
Description: The 'de novo' formation of an astral microtubule, in which tubulin heterodimers form metastable oligomeric aggregates, some of which go on to support formation of a complete microtubule.
Identifier: GO:0030954
Parent terms: is a astral microtubule organization; is a microtubule nucleation by microtubule organizing center
Aspect: biological process
Evidence codes: ISO sequence orthology

Genes annotated directly (1):
- Cpap (centrosome assembly and centriole elongation protein): acts upstream of or within, ISO
